Gene set: MHHES1
Species: Homo sapiens
Database: Harmonizome dataset DepMap CRISPR Gene Dependency
Description: Ewing Sarcoma cell line (Cancer Dependency Map)
Link: https://depmap.org/portal/cell_line/ACH-000391
Set type: cell line
Association: gene-cell line associations by sensitivity of cell line to gene knockdown
Measurement: relative cell proliferation

Genes (278):
DEAF1, TRIM11, RNF216, ETV6, DST, OR6N2, BCL11B, OR4C6, OR1L1, OR2L3, OR52I1, LRRC39, NIBAN1, ART3, FBXO48, TRIM8, STOML2, FLI1, ANKRD13C, OR5C1, ARHGEF38, OR56B4, ZNF28, BCL2L2, STAG1,
PRDX3, PERP, IFIT1B, CD300LD, TTC14, SLC7A6, COL27A1, OR10H5, MARCHF4, NDNF, OR6K3, FLVCR2, ABTB3, C2CD3, CCDC40, ACTR3C, SLC2A10, PTPN9, MT1A, OR52W1, ATG14, RAB37, OR2K2, PTGFR, HVCN1,
PLA2G12B, OR2W3, NGLY1, APPL1, KRTAP19-7, RAB3B, YLPM1, ZCCHC7, HELQ, CCP110, OR51V1, OR1N2, MAP2K6, CCDC134, DIAPH3, RAD50, RDH16, WDR59, ZKSCAN2, GSTT2B, HCAR1, RHBDF2, OTX2, LCE2D, ABRAXAS1,
BHLHE23, MYOT, AASDH, CDH11, API5, CASP6, H2BC7, FNDC7, OR2M4, FREM3, DOCK11, GBP5, RAD51B, GLRX, APEX2, FAM168A, NUDT10, PEX11A, RASAL1, ALDH2, ASPHD2, DUS1L, NYAP2, CEP250, IMPA1,
TBX21, GNA11, OR51M1, CCDC63, CITED2, NR2C2, OR51E2, FOXD4L5, DCUN1D4, OR8K5, HSF5, ENAH, TTC7B, WFDC8, CCDC190, RHBDD3, ADD1, NGFR, B3GAT1, GSTA1, CERK, LCE3D, OR2Z1, TMPRSS5, FN3KRP,
GNG5, MT1HL1, MTNR1B, KRTAP13-3, UBALD2, DDI2, EDRF1, SAR1A, AMZ2, GRHPR, ATP8A1, CPT1A, ABHD13, ADAMTS3, HEY1, DNAJC19, BEST4, ZNF141, REXO2, OR6M1, PITPNM1, KRTAP5-10, DLG2, CCSER1, A4GALT,
KYNU, STRADB, APOH, LIG1, SFR1, OR2G3, CXCR6, OTOA, ATP5MGL, FCRLB, FAM163A, HEATR6, CPAP, EFCAB7, ITGB4, KRTAP20-3, GNG4, MT1X, OR1I1, AKAP9, TPH2, ZNF320, BCL2L12, CEP295NL, ZNF705G,
OSCP1, TIMM17A, SLC2A5, FUBP1, HSP90AB1, SCRN2, GH2, FDXACB1, COLGALT2, SMIM11, ZNF587, SNRPA, SSX1, GPR152, ABHD17A, MRPS33, CEP97, CPD, ME1, BBOF1, KDM4A, TAF9, TTLL6, CAPN13, GOLM1,
DMRTB1, CBX3, BAIAP2, PARP1, MOGAT1, LGALS3BP, AQP8, EGR2, PITRM1, ST6GALNAC5, FABP1, KLHL22, IGF1R, CCDC90B, APLN, RGSL1, DBX2, OR51I2, SEPTIN9, CYB5R4, UBE2V2, GRAP2, UBE4B, KAT14, SMCO4,
PCDHGA4, C2orf68, STT3A, G6PD, NR1H4, TMEM70, KLHL18, TEX11, LAGE3, ENPP7, MED15, OR1L6, ZEB2, TAPT1, TRANK1, C18ORF21, TRAK1, GJB3, RALGAPA2, ANK3, ACSL3, EIF4H, USF1, WIPI2, FURIN,
DEFB114, HASPIN, OR52H1, PROKR1, ANXA5, TUBD1, MB, SOCS5, OLFML2B, POLR1D, EFEMP1, PADI3, DSP, PCDHB16, DCAF8, ATP5PO, COIL, C1QTNF1, HNRNPF, DCP2, PCDHGA6, HOXA6, KCNJ1, FBXO34, C20orf144,
OR1J1, WFDC9, ITGA11
